Organism: Homo sapiens
Source: Enrichr library lncHUB lncRNA Co-Expression
Set type: genes whose expression correlates most with the named gene across public RNA-seq samples
Resource: https://amp.pharm.mssm.edu/lnchub/

Genes (100):
WFDC8, CLU, ENTPD1, LONRF2, TCTN3, HHEX, NKX2-1, ST3GAL5, GRID1, CITED1, TMT1B, ITGA9, CYRIA, SLC17A5, NAB2, PDLIM4, TSC22D1, ATP13A4, SPRING1, SH3BGRL2, BMAL1, KCNJ16, TRPC5, RTL5, SALL1,
VSTM4, PTPRM, WDR86, ISCA2, LINC02881, DUSP6, ZBED2, CPVL, S100A13, PROS1, MEGF9, DHRS3, DAPK2, AFAP1L2, SHROOM4, LCN10, DTX4, PBXIP1, NHSL2, COL8A1, MXRA7, RTL4, NOD1, PTCHD4, PLPP3,
LPAR5, NPC2, CLIC3, TCERG1L, INHBB, DCSTAMP, GABRB2, CRYGN, DOCK9, LMO3, LCN12, LMBRD1, S100A5, RXRG, CTNNAL1, PDE5A, SNX1, SHE, RAPGEF3, GJA4, TG, RNF146, APLP2, BHLHE41, AK1,
ARMCX3, DOCK3, DRC11, CLIP4, SNX5, ECRG4, TSHR, ARMCX2, FRMD3, C1orf115, CADM1, SYT12, CTSB, FSCN2, TMEM243, MGAT4C, UNC5C, MUC15, CARNS1, ID2, SFTA3, SLC27A6, GRAMD2B, LCA5, SERGEF

Set: LINC02698
